# HuR (ELAVL1) binds and stabilizes mRNA

Organism: Rattus norvegicus
Source: Reactome, Enrichment Map gene sets
Note: members projected from human orthologs

Genes (8):
- Tnfsf13 (TNF superfamily member 13)
- Set (Set nuclear proto-oncogene)
- Prkcd (protein kinase C, delta)
- Anp32a (acidic nuclear phosphoprotein 32 family member A)
- Prkca (protein kinase C, alpha)
- Nup214 (nucleoporin 214)
- Elavl1 (ELAV like RNA binding protein 1)
- Xpo1 (exportin 1)

Identifier: R-RNO-450520.1
